microRNA set: SLC35D1
Species: Homo sapiens
Database: miEAA, miRTarBase mature

microRNAs (13):
hsa-miR-130b-3p hsa-miR-141-3p hsa-miR-19b-3p hsa-miR-200a-3p hsa-miR-3529-3p hsa-miR-548ae-3p hsa-miR-548ah-3p hsa-miR-548aj-3p hsa-miR-548am-3p hsa-miR-548aq-3p hsa-miR-548j-3p hsa-miR-548x-3p hsa-miR-744-5p
